Organism: Homo sapiens
Source: UniBind robust binding sites (part 4 of 4)
Method: ChIP-seq peaks with a well-placed motif match, within 1000 bases of a transcription start site; from most of the collection's experiments

Genes with a site, most supported first, continued:
NME6, RN7SL182P, ENSG00000235908, RBM5-AS1, LOC101928965, DCAF1, RN7SL504P, RPL29, DNAH1, ENSG00000275956, ITIH1, CACNA1D, AC115282.2, CACNA2D3, RNA5SP133, RPL19P2, RNU6-1181P, DENND6A, DENND6A-DT, DNASE1L3, PDHB, RPL14P2, SYNPR-AS1, RPL17P17, MAGI1-AS1,
AC114401.1, RNA5SP135, ENSG00000240265, AC104445.1, RN7SL418P, MITF, FOXP1-AS1, ENSG00000242094, LINC00877, ENSG00000163602, MTCO3P47, PSMD12P1, GXYLT2, ENSG00000182921, PDZRN3, ENSG00000242741, ENSG00000243674, OR7E55P, ENSG00000243877, ENSG00000242195, AC092825.1, LINC00971, RNU6-1129P, CHMP2B, POU1F1,
RNU6ATAC6P, LOC124906381, LINC00879, ENSG00000241815, ENSG00000176243, EPHA6, GABRR3, OR5AC1, OR5H14, AC117460.1, OR5H15, OR5K3, GPR15, RPL19P7, LINC00973, AC107029.2, TMEM30CP, TMEM45A, ENSG00000243495, SENP7, ENSG00000244119, CEP97, RDUR, RNU6-461P, RNU1-43P,
ALCAM, FCF1P3, CSP2, AC063944.3, BBX, HNRNPA1P17, CIP2A, DZIP3, GUCA1C, MORC1, C3orf85, LINC00488, AC063923.2, RFKP2, ENSG00000244144, ENSG00000283669, SLC35A5, ATG3, RMP64, NEPRO-AS1, LOLI1, BOC, SPICE1, ENSG00000285943, ENSG00000239453,
USF3, ENSG00000239280, ZDHHC23, AC128687.2, DRD3, ATOSBP1, ZBTB20, AC026341.1, ENSG00000288896, LOC124909412, DRG1P2, LINC02024, RN7SL762P, ENSG00000282950, ENSG00000270782, ARGFX, CSTA, PARP15, SEMA5B, PDIA5, SEC22A, CCDC14, ROPN1, AC022336.2, UMPS,
ENSG00000288713, HEG1, ENSG00000239978, RPS3AP14, AC063919.1, TXNRD3, SEC61A1, RNU6-823P, RPS15AP16, AC108673.2, HMCES, AC137695.3, TMCC1-DT, FAM86HP, ENSG00000250592, MIR5704, PSMC2P1, ACP3, ENSG00000213264, ENSG00000251614, AC079942.1, ENSG00000251011, ENSG00000243832, HMGN1P9, ANAPC13,
CEP63, RNU6-1174P, PPP2R3A, RPL31P23, AC096992.2, NCK1, DZIP1L, NME9, ENSG00000174715, RPL23AP40, PIK3CB, ENSG00000251137, AC024933.1, COPB2, COPB2-DT, CLSTN2-AS1, ENSG00000249305, RPL31P21, RNF7, ENSG00000285558, RNU6-425P, RNU1-100P, EIF2AK1P1, ATR, PLS1,
ENSG00000241592, AC018450.1, LNCSRLR, LINC02010, RPL21P71, ENSG00000241202, CPB1, EEF1A1P45, RNU6-1098P, ENSG00000242791, ENSG00000244668, ENSG00000239265, IGSF10, AADAC, ENSG00000239941, MBNL1, LINC02877, ARHGEF26, ARHGEF26-AS1, AC104831.1, RN7SL715P, AC104472.5, ENSG00000242537, KCNAB1, AC084036.1,
RNA5SP146, AC092944.1, RN7SKP46, ENSG00000243025, MFSD1, AC080013.5, IFT80, MIR16-2, MIR15B, SCARNA7, PPM1L, AC112770.1, AC131211.1, BCHE, MTND4LP10, MTND3P7, ENSG00000242178, ENSG00000274149, ENSG00000239227, LINC01327, HMGN1P8, HMGN2P26, ENSG00000241383, ENSG00000213178, AC007849.1,
AC078795.2, GPR160, RNU6-315P, AC073288.1, ENSG00000241416, ENSG00000213174, MTCO1P58, ENSG00000235943, ENSG00000234717, FNDC3B, ENSG00000201458, SPATA16, NAALADL2, NAALADL2-AS3, AC008180.2, DDX5P1, ENSG00000288895, ENSG00000223715, TBL1XR1, LOC124900562, FGFR3P4, LINC00578, AC007953.1, ENSG00000270321, LOC124900560,
KCNMB3, AC007823.1, ENSG00000289574, GNB4, ENSG00000272660, ENSG00000243799, RNA5SP149, LINC02053, TTC14, TTC14-DT, CCDC39-AS1, CCDC39, FXR1, SOX2-OT, RNU6-4P, LINC01206, ATP11B, ENSG00000240063, EIF3EP4, HTR3D, HTR3C, AC131235.3, EIF2B5, EIF4G1, ENSG00000227509,
LINC02052, HRGP2, ENSG00000280270, AC108681.1, AC022498.1, LPP, FLJ42393, ENSG00000224563, TPRG1-AS2, RNU6-1109P, ENSG00000238077, PYDC2, FGF12-AS3, LOC124906319, ATP13A4, LINC02048, GP5, AC106706.2, LINC01972, LINC01968, RPL31P22, RPL24P6, RPL31P64, PPP4R2P3, AC024937.3,
SLC51A, RNU6-1279P, NAA50P2, RNU4-89P, MIR4797, FYTTD1, RNU6-821P, ENSG00000290937, PDE6B, ENSG00000272927, ENSG00000215367, ENSG00000273179, ENSG00000249006, ENSG00000249047, AL121750.1, ENSG00000270090, RPS3AP16, ENSG00000249844, STX18-AS1, ENSG00000280310, MIR4798, AC104825.1, LOC100286946, USP17L18, USP17L24,
ENSG00000249219, WDR1, LOC100422637, LINC02360, HSP90AB2P, BOD1L1, MIR5091, ENSG00000242209, CPEB2-DT, C1QTNF7, C1QTNF7-AS1, AC106894.1, ENSG00000283219, LAP3, ENSG00000279918, ENSG00000248238, KCNIP4, ENSG00000250243, AC093607.1, CCDC149, ENSG00000228154, MTND4LP22, MTND4P9, MTND3P5, RBPJ,
TBC1D19, ENSG00000251325, ENSG00000286321, ENSG00000288940, ENSG00000250076, AC093606.1, ENSG00000248685, LOC124900893, AL136537.1, AC098680.2, LINC01259, TLR10, TLR1, ENSG00000249207, ENSG00000231707, ENSG00000250568, LINC02265, RNA5SP160, RNU6-836P, RNU6-1195P, AC108050.1, ENSG00000249745, RN7SL193P, ENSG00000249936, AC107398.3,
ENSG00000242262, CORIN, RNU6-838P, RNU6-158P, ENSG00000237961, AC027271.1, RNU6-310P, LOC100506444, LINC02260, RN7SL822P, SRD5A3, ENSG00000288695, CLOCK, CRACD, MRPL22P1, SRP72, ENSG00000289393, AC069307.1, LINC02380, LOC105377672, MIR548AG1, ENSG00000288567, MTND4LP31, MTND3P24, ENSG00000250169,
LINC02232, ENSG00000250030, LOC101927237, TMPRSS11GP, TMPRSS11F, ENSG00000290407, ENSG00000162840, ENSG00000289942, TMPRSS11E, ENSG00000250566, ENSG00000251074, ENSG00000248547, ENSG00000249985, LOC100422020, ENSG00000250612, LOC100422190, LOC100422024, UGT2A1, SULT1D1P, SULT1E1, HTN3, FDCSP, CSN3, MUC7, ENAM,
ENAM-AS1, RNU6-520P, GRSF1, GC, CXCL8, PPBPP1, ENSG00000250339, PPBPP2, EPGN, CDKL2, USO1, CXCL10, NUP54, ENSG00000286074, RNU6-145P, MIR4450, ENSG00000248128, ANXA3, AC112253.1, PCAT4, THAP9-AS1, RNU6-615P, LIN54, HELQ, MRPS18C,
ENSG00000213608, ENSG00000250546, WDFY3-AS1, WDFY3-AS2, AC108021.1, RN7SKP48, ENSG00000248725, RN7SKP96, ENSG00000249262, SPARCL1, DMP1, ENSG00000249973, ABCG2, RNU6-818P, AC004054.1, AC093810.1, ENSG00000248817, GRID2, RACK1P3, HPGDS, PDLIM5, RNU6-34P, ENSG00000236764, STPG2-AS1, EIF4E,
AC019131.1, ADH1B, ADH7, DNAJB14, RPL21P49, LRRC37A15P, KRT8P46, SLC9B1, SLC9B2, AC004047.1, CXXC4, ENSG00000252136, AC004069.1, RNU6-551P, MIR576, CFI, ENSG00000285330, LRIT3, PITX2, ENSG00000251312, LOC105377366, LINC02945, ENSG00000243280, ALPK1, LARP7,
AC106864.1, ANK2, ENSG00000251308, AC093765.4, ENSG00000230671, METTL14-DT, SEC24D, USP53, ARLN, RNU6-948P, TNIP3, QRFPR, TRPC3, IL21, ENSG00000273007, AC121154.1, INTU, HSPA4L, JADE1, LINC02466, LINC02465, ENSG00000280059, ENSG00000249416, LOC124900177, AC096711.1,
EEF1A1P35, AC107463.1, LOC124900883, ENSG00000280352, AC109927.2, RNU6-531P, ELF2, LOC124900188, RAB33B, ENSG00000290022, SCOC, TBC1D9, ENSG00000273472, IL15, GUSBP5, ENSG00000248745, SMAD1, ENSG00000151611, AC104791.1, ENSG00000279481, MIR7849, TTC29, RPL31P26, ENSG00000280219, MIR4799,
RN7SL254P, ENSG00000250357, FHIP1A, AC112242.1, LOC105377489, MIR3140, RPS3AP18, MND1, FGB, ENSG00000249924, ENSG00000251244, PDGFC, ENSG00000279703, AC098679.5, AIDAP2, LOC124900922, FNIP2, ENSG00000249367, SPMIP2, ENSG00000250997, AC021134.1, ENSG00000250027, LOC133332, KLHL2, MIR578,
ENSG00000287188, RNU6-853P, ENSG00000251171, ENSG00000289249, HPF1, ENSG00000248739, LINC02174, ENSG00000290017, ENSG00000289210, GLRA3, GPM6A-AS1, ASB5, ENSG00000250839, AC020551.1, AC093840.2, CLDN22, FBLP1, RNU6-335P, LOC124900589, AC099343.2, ENSG00000254233, ACSL1, ENSG00000289197, SORBS2, RNU7-192P,
AC093909.2, SPICP4, MIR4457, LOC124901165, AC126768.3, ENSG00000278913, AC122710.2, LINC02236, ENSG00000200243, ENSG00000285689, ADCY2, AC025174.1, ENSG00000279698, AC027335.1, LINC02221, ENSG00000279755, AC034229.4, ROPN1L, ENSG00000250600, RNU6-679P, ENSG00000250250, RETREG1, MYO10, LINC02217, LINC02223,
RPL36AP21, RN7SL58P, ENSG00000249927, ENSG00000248766, CDH18, ENSG00000213430, ENSG00000286961, AC113370.1, CDH9, DPPA3P12, LOC100533677, AC026433.1, AC022447.6, RNU6-1079P, LOC100132524, RPL21P54, DNAJC21, CAPSL, CAPSL-DT, AC008957.2, CPLANE1, CPLANE1-AS1, ENSG00000270558, ENSG00000248216, ENSG00000248587,
ENSG00000276332, LOC124901186, AC008964.1, DAB2, ENSG00000289699, KRT18P56, AC093277.1, CARD6, AC108099.1, CCDC152, NIM1K, ENSG00000249286, ENSG00000279557, MRPS30-DT, ENSG00000250422, ENSG00000271455, AC112187.3, ENSG00000270830, AC022441.2, RNU6-1296P, AC091860.2, AC022433.1, ENSG00000288539, ENSG00000286048, ENSG00000249069,
ENSG00000280159, CSPG4BP, ENSG00000249843, ESM1, ENSG00000240535, AC034238.2, GZMOP, GPX8, RNA5SP183, RNA5SP184, HMGN1P17, AC008391.1, ENSG00000225940, GPBP1, LOC101928505, PLK2, ENSG00000271257, PDE4D, ENSG00000251682, ENSG00000249579, RPS2P23, ADAMTS6, ERBIN, AC010359.3, SREK1,
AC025442.1, LOC105379003, ENSG00000250313, TILRLS, VWA8P1, AC093523.1, ENSG00000249183, KGD4, GTF2H2C, AC063979.2, TNPO1, ATP5PFP4, HEXB, FAM169A, ENSG00000289639, AC116337.4, ENSG00000249157, RNU7-175P, POC5, RNA5SP186, AC008581.1, SNORA47, TBCA, SCAMP1, SCAMP1-AS1,
ARSB, LOC124900205, RPS3AP20, RPL7P24, ENSG00000249772, AC010623.1, ATG10, ENSG00000248192, RPS23, ENSG00000205464, AC026782.2, ENSG00000249664, ENSG00000243385, HAPLN1, ENSG00000250253, AC016550.1, COX7C, RPL10AP9, AC109492.1, ENSG00000288569, RASA1, CCNH, ENSG00000285190, AC020930.1, LOC124900200,
RPS3AP22, ENSG00000250306, AC074131.1, ADGRV1, ARRDC3-AS1, ENSG00000276426, NR2F1, NR2F1-AS1, MCTP1, GGCTP1, MIR583, AC009126.1, ENSG00000213701, RNU1-73P, ENSG00000250331, RGMB, AC008522.1, ENSG00000248236, ENSG00000248928, RNU6-1119P, MIR548P, AC008948.1, ENSG00000249017, LOC101930276, RNU6-334P,
ENSG00000252337, ENSG00000244245, RNU6-47P, ENSG00000286882, ENSG00000254106, SLC25A46, WDR36, HMGN1P13, ENSG00000251099, NREP-AS1, NREP, EPB41L4A-AS3, APC, AC094104.2, PGGT1B, HMGN1P15, CCDC112, TMED7, TMED7-TICAM2, DTWD2, ENSG00000250678, CATSPER2P2, ENSG00000248979, TNFAIP8, TUBAP15,
ZNF474-AS1, SNCAIP-AS2, SNCAIP-AS3, ENSG00000213655, AC016556.1, LOC105379158, ENSG00000248752, MARCHF3, ENSG00000249577, ADAMTS19, ENSG00000249421, RAPGEF6, SEPTIN8, AC004775.1, LEAP2, RPL6P15, ENSG00000279197, RNU6-1164P, MTND5P11, ENSG00000164616, SMAD5, KLHL3, MYOT, NME5, RPL7P19,
ETF1, SNORD63B, ENSG00000280987, SNORA74A, UBE2D2, LOC124900193, LOC124900208, ENSG00000251453, RPL36P11, TMCO6, VTRNA1-1, ENSG00000292256, PCDHA6, AC005609.5, ENSG00000278901, PCDHB3, PCDHB7, PCDHB12, ENSG00000262096, PCDHB15, PCDHGA2, PCDHGA3, PCDHGA8, PCDHGC3, PCDHGC4,
ENSG00000228737, ENSG00000280047, LINC01844, AC005592.1, ENSG00000285366, ENSG00000231579, ENSG00000279130, NR3C1, ENSG00000225869, PPP2R2B, SPINK9, AC114939.1, RNU6-732P, RN7SKP145, CSNK1A1, ENSG00000248696, NDST1, DCTN4, LOC100420127, ENSG00000271494, SPARC, ENSG00000253921, MFAP3, FAM114A2, SAP30L,
HAVCR2, MED7, THG1L, CLINT1, LOC124900203, RNU4ATAC2P, ENSG00000249738, LINC01847, ZBED8, ATP10B, LINC02159, GABRA1, HMMR, ENSG00000224012, LOC102546299, MIR378E, ENSG00000253213, AC011410.1, LOC124900201, ATP6V0E1, LINC02995, ENSG00000253244, AC113346.1, ENSG00000289731, GPRIN1,
UIMC1, AC146507.3, RAB24, PRELID1, RPS20P17, ENSG00000279821, ENSG00000249849, OR1X5P, AC106795.3, ENSG00000249129, FAM153CP, GMCL2, LOC100289470, HNRNPH1, OR2AI1P, AC008443.4, ENSG00000230438, SERPINB6, ENSG00000216657, ENSG00000260239, MIR3691, FARS2-AS2, SNAPC5P1, RN7SL554P, HNRNPLP1,
DSP-AS1, ENSG00000285219, MIR5689HG, GCNT2, AL022098.1, THAP12P5, AL022724.3, HIVEP1, RN7SKP204, MCUR1-AS1, RNU6-793P, ENSG00000234261, RN7SL332P, ENSG00000217585, ENSG00000217078, CAP2, FAM8A1, NUP153, LNC-LBCS, CDKAL1, LOC105374971, PRL, ENSG00000220748, KAAG1, KRT8P43,
C6orf62, ENSG00000288851, RIPOR2, LOC105374981, SLC17A2, HFE, BTN3A1, LOC105374989, ENSG00000287966, GPR89P, H3C11, RPLP2P1, ENSG00000280107, PGBD1, GPX6, OR2AD1P, OR11A1, OR5V1, OR10C1, OR2H1, ENSG00000289203, ENSG00000224312, ENSG00000236405, ENSG00000226577, MDC1-AS1,
TUBB, ENSG00000233529, ENSG00000222895, HLA-C, ENSG00000288813, USP8P1, RNU6-283P, ENSG00000219797, ABHD16A, ENSG00000204422, LY6G6D, ENSG00000255552, CFB, MIR6833, GPSM3, HLA-DRA, ENSG00000237398, BAK1, ENSG00000287089, LINC01016, GRM4, ILRUN, ANKS1A, ZNF76, DEF6,
ENSG00000237719, C6orf89, ENSG00000226976, PIM1, TBC1D22B, TMEM217, TMEM217B, CMTR1, ENSG00000229559, ENSG00000219273, KCNK16, ENSG00000231276, RPL23P6, LINC00951, ENSG00000279284, BYSL, MED20, ENSG00000288721, RNU6-761P, CCND3, RPL7L1, PEX6, ENSG00000226558, AARS2, LOC100420052,
ANKRD66, MEP1A, B3GNTL1P2, AL356421.2, ENSG00000226068, DEFB114, DEFB112, RPS17P5, ENSG00000232702, LOC124900230, MIR133B, IL17A, EFHC1, GSTA6P, GSTA5, ENSG00000230845, GSTA4, RN7SK, FBXO9, ENSG00000218261, ENSG00000220666, ZNF451, AL021368.5, ENSG00000290597, RNU7-66P,
COL19A1, LMBRD1, FAM135A, SDHAF4, OGFRL1, MTO1, ENSG00000217268, FILIP1, LOC124901509, ENSG00000200091, IMPG1, ENSG00000231762, MEI4, AL356776.2, ENSG00000220154, ENSG00000279659, AL132875.3, AK4P5, AL359715.1, ENSG00000181705, AL078599.2, LINC02542, DOP1A, LINC02535, ENSG00000214460,
SNX14, RNU4-12P, RPL7P27, C6orf163, PNRC1, PNRC1-DT, TUBB3P1, GABRR2, ENSG00000228124, MTND4LP19, MTATP6P25, ENSG00000280451, AL391336.1, ENSG00000233797, SIM1, ENSG00000287397, R3HDM2P2, ENSG00000286084, PRDM1, AL022067.1, RNU6-527P, ENSG00000224987, SNORA73, OSTM1-AS1, FOXO3,
ARMC2, RNU6-653P, MICAL1, DDO, Z97989.1, FYN-DT, ENSG00000225580, LINC02518, LINC02541, MARCKS, RPSAP43, RNU6-475P, ENSG00000219619, FRK, LOC124901385, NT5DC1, AL050331.2, DSE, TSPYL4, ENSG00000217241, CALHM6, ENSG00000244158, ENSG00000234117, SLC35F1, ENSG00000217330,
CEP85L, ENSG00000220326, RPL23AP48, HSF2, TRDN, TPD52L1, HINT3, LOC100287856, ENSG00000218725, L3MBTL3, EPB41L2, AKAP7, ENSG00000290067, LINC01013, TAAR5, TAAR3P, RBM11P1, SLC18B1, ENSG00000279960, MTCYBP4, EYA4, ENSG00000218213, ENSG00000223586, AL078590.1, ENSG00000213117,
AL445190.1, ALDH8A1, HBS1L, LOC124901405, ENSG00000236703, AL049552.1, AHI1, AHI1-DT, PDE7B-AS1, MTFR2, BCLAF1, MAP7, AL135902.2, ENSG00000283265, ENSG00000237499, AL591468.2, SMIM28, CCDC28A, ENSG00000225415, ENSG00000220600, TXLNB, AL050338.1, ENSG00000287820, RNA5SP220, RN7SKP106,
RPS3AP23, GJE1, ENSG00000237494, LOC153910, ENSG00000232618, ENSG00000229036, PHACTR2, AL024474.2, STXBP5, RPSAP40, ENSG00000236591, TAB2-AS1, RNU7-3P, AL078581.3, RAET1E, ENSG00000216621, ENSG00000213091, AL355497.2, RNA5SP223, RNA5SP224, RPL17P24, ENSG00000275419, RPS4XP8, U8, AL355297.2,
MIR4466, ENSG00000288910, ENSG00000213078, AL391863.1, SNX9-AS1, AL360169.1, OSTCP1, AL162582.1, ENSG00000243831, LOC102724087, ENSG00000287550, AL133538.1, AL627443.1, LOC124901524, AL627443.3, CEP43, ENSG00000216966, ENSG00000217447, FRMD1, AL606970.1, AL135910.1, WDR27, AL354892.3, AL596442.2, UNCX,
ELFN1-AS1, AC073316.1, AC011284.1, MIR6874, RNU6-218P, AC004895.1, USP42, LOC124901582, ENSG00000273252, ENSG00000239696, LINC03016, ENSG00000229970, ENSG00000244239, CPAMD8P1, ENSG00000234356, TMEM106B, TAS2R2, ENSG00000271253, AC011287.2, AC006041.1, RPL36AP29, SOSTDC1, MIR1302-6, RN7SKP266, ENSG00000226522,
MACC1, LOC101927769, ITGB8-AS1, STEAP1B-AS1, IL6, ENSG00000234513, ENSG00000232627, IGF2BP3, AC003093.1, OSBPL3, AC004129.3, AC010677.2, SNX10, HOXA3, ENSG00000224322, AC004549.1, RNU6-979P, CREB5, CPVL-AS2, CPVL, CHN2, FKBP14, PLEKHA8, AC007285.2, LINC01176,
ENSG00000232887, NEUROD6, SLC25A5P5, AVL9, RP9P, NT5C3A, ENSG00000251802, ENSG00000287032, LINC03013, SEPTIN7, ENSG00000225739, STARD3NL, TRGJP, TARP, TRGJP1, ENSG00000233854, RN7SL496P, SUGCT-AS1, AC010132.4, RPL18AP10, RNA5SP230, GCK, NUDCD3, PURB, CCM2,
LOC100419775, HUS1, ENSG00000225705, ENSG00000229165, ENSG00000286995, ENSG00000279104, AC020743.3, IKZF1, DDC-AS1, DDC, GRB10, AC004830.2, AC006459.1, RRBP1P1, HAUS6P1, AC009468.2, AC092848.1, LOC124901635, ENSG00000288525, ENSG00000218586, LANCL2, TUBBP6, ENSG00000224971, ZNF713, ENSG00000249773,
ENSG00000227491, ENSG00000223559, MTATP6P10, ENSG00000284098, MTCO2P10, MTND4P5, MTND4LP4, ENSG00000284558, MTND3P2, MTND4LP2, MTND4P2, ENSG00000276650, ZNF680, BNIP3P11, ENSG00000152926, SNORA15B-1, ENSG00000229064, LOC100533634, ENSG00000224365, ENSG00000229886, ENSG00000231234, RABGEF1P1, ENSG00000233383, MIR4650-1, MTCO1P25,
CALN1, ENSG00000270694, POM121, AC211476.2, EIF4H, POM121C, CCL24, YWHAG, AC004921.2, RSBN1L, APTR, ENSG00000232756, MAGI2, RNU6-530P, ENSG00000287488, AC003988.1, SNRPBP1, GNAT3, ENSG00000229436, ENSG00000233491, ENSG00000213530, RPL7P30, ENSG00000224059, GRM3, ABCB4,
AC003991.1, ZNF804B, CDK14, AC007566.1, ERVW-1, PEX1, RBM48, SAMD9L, HEPACAM2, GNGT1, PPP1R9A, RNU4-16P, PON3, ENSG00000290101, DLX6, ASNS, RPS3AP29, CCZ1P-OR7E38P, RPS3AP26, ARPC1A, ENSG00000284292, LOC105375421, CYP3A5, CYP3A51P, CYP3A7,
CYP3A7-CYP3A51P, CYP3A4, CYP3A52P, PVRIG, TFR2, RN7SL549P, ENSG00000232445, LINC01007, MIR548O, PSMC2, ENSG00000235354, AC005070.3, ENSG00000242154, ATXN7L1, LARP1BP2, AC004917.1, ENSG00000243193, CBLL1, CBLL1-AS1, LOC100419644, LOC100421901, RPL3P8, ENSG00000243621, ENSG00000287011, DOCK4-AS1,
MTND5P8, HRAT17, ENSG00000270997, ENSG00000236580, FOXP2, LOC102724434, CAPZA2, AC106873.1, ENSG00000213050, ST7-AS2, ENSG00000278482, RNU1-29P, AC004888.1, ING3, CPED1, WNT16, ENSG00000227371, AASS, ENSG00000234418, AC004594.1, ENSG00000223595, IQUB, LMOD2, SPAM1, SSU72L6,
LOC100420864, RPL31P39, AC002057.2, SND1, ENSG00000240790, SND1-IT1, MIR129-1, RPS10P15, RNA5SP242, RNA5SP243, RN7SL306P, ENSG00000239919, RNU1-72P, RNA5SP246, LINC00513, MIR29A, AC008264.2, PLXNA4-AS2, MIR3654, ENSG00000273297, ENSG00000289175, WDR91, ENSG00000276067, LOC105375523, AKR1D1,
TRIM24, RPS3AP28, ENSG00000271537, KDM7A, KDM7A-DT, RNU6-85P, WEE2, TAS2R4, TRBV6-3, TRBV6-4, TRBV11-1, TRBV6-6, TRBV16, TRBV29-1, TRBD1, TRPV6, ENSG00000239293, ENSG00000279223, TCAF1, ENSG00000183122, ENSG00000240621, OR2A1, PPIAP83, RNU6ATAC40P, TPK1,
CNTNAP2, LOC392145, AC073140.2, RNY4, LINC00996, EIF2AP3, GIMAP5, TMEM176B, FASTK, CHPF2, LINC01003, ENSG00000231139, LOC124900247, ENSG00000224104, AC093726.2, ENSG00000217825, ENSG00000278998, RNF32-DT, RNU4-31P, AC004975.2, DYNC2I1, AC004908.1, AC004908.3, AC136777.1, AC245187.1,
LOC105377797, LOC124901872, ENSG00000250752, DEFA8P, DEFB107A, RNU6-682P, MIR4660, AC022784.2, MSRA, MIR4286, RNA5SP252, ENSG00000253695, LOC101929269, TDH, ENSG00000227203, FDFT1, AC069185.1, ENSG00000255052, USP17L7, RNA5SP254, LINC03019, AC019270.1, LOC100421023, LOC105379292, AC011586.1,
RPL9P20, ZDHHC2, ENSG00000279271, SLC7A2-IT1, ENSG00000253937, RPL10AP11, NAT2, ENSG00000283402, LOC100128993, ENSG00000279919, CSGALNACT1-AS1, ENSG00000254272, AC087854.1, AC037459.4, TNFRSF10A, TNFRSF10A-DT, ENSG00000253483, AC104561.4, RNU4-71P, SINHCAFP3, ADAMDEC1, ADAM7, ENSG00000253535, AC091185.1, ENSG00000254178,
ENSG00000251203, AC090150.2, ENSG00000253560, MIR3622B, ENSG00000279302, MIR3622A, ENSG00000253290, ENSG00000253615, ENSG00000253907, ZNF395, ENSG00000254034, RPL36AP32, HMBOX1, RNA5SP260, LINC00589, ENSG00000254013, DCTN6-DT, AC026979.1, ENSG00000229211, RNU6-663P, MTND2P32, TTI2, SNORD13, LOC124900261, RPL10P18,
BUD31P1, AC090993.1, UNC5D, MTCYBP19, MTND5P41, MTND6P19, RNA5SP264, MRPS7P1, AP006545.2, DDHD2, AC067817.1, ADAM9, TM2D2, ENSG00000243095, ENSG00000254287, ENSG00000239281, AC104393.1, ENSG00000253396, ENSG00000271938, DKK4, CHRNB3, CHRNA6, ENSG00000253186, ENSG00000255497, ENSG00000254070,
ATP6V1G1P2, SPIDR, ENSG00000290028, CEBPD, ENSG00000253455, ENSG00000253702, SNTG1, AC103769.1, RPL34P17, ENSG00000250494, ENSG00000226098, TMEM68, AC107952.2, LOC100419616, RNU6-13P, RPL30P10, ENSG00000288041, AC092819.2, NSMAF, LOC105375861, CHD7, AC090577.1, AC011978.2, ENSG00000253894, AC069133.1,
LOC105375878, ENSG00000253493, LINC01299, PDE7A, AC084082.1, ADHFE1, ENSG00000285791, AC009879.4, ENSG00000253623, C8orf44, SGK3, LOC100288001, PPP1R42, ARFGEF1, ARFGEF1-DT, NACAP10, PREX2, LINC01592, RNU7-102P, LINC01603, ENSG00000247570, ENSG00000253721, ENSG00000213003, LACTB2, RPS20P20,
AC022893.2, AC027018.1, DSTNP3, RNU6-1300P, GDAP1, ENSG00000253777, AC100782.1, ENSG00000253712, HIGD1AP6, HNF4G, RNU2-54P, ENSG00000270866, LINC01109, AC013509.1, ENSG00000253952, RNU6-1220P, ENSG00000254352, RPL3P9, LOC124902076, AC009686.1, ZBTB10, ENSG00000260317, RNU7-174P, LOC105375924, FABP4,
ENSG00000231942, DPPA3P9, RNU6-1040P, ENSG00000248978, ENSG00000258256, CA1, LOC107986954, GOLGA2P1, CNBD1, AC037450.1, ENSG00000253553, NECAB1, LOC105375638, AC022695.3, FLJ46284, ENSG00000268080, RNA5SP274, ENSG00000254387, RAD54B, DPY19L4, CCNE2, ENSG00000253945, UQCRB, UQCRB-AS1, MTERF3,
PTDSS1, RPS2P33, SNORA72, ENSG00000245970, NIPAL2, AC107909.1, ENSG00000253299, AP000424.2, PABPC1, YWHAZ, SLEAR, ENSG00000202360, AP003469.3, ZNNT1, ZNF706, NACA4P, ENSG00000254063, LOC112268018, SUMO2P19, ENSG00000271612, ENSG00000253633, ENSG00000253382, ENSG00000250684, ENSG00000253320, ENSG00000250929,
DPYS, ENSG00000253454, ENSG00000243939, ENSG00000251003, AC090802.1, PGAM1P13, ENSG00000243287, LOC101927413, LINC01608, RPL30P16, LINC00536, MAL2, MIR548AZ, LOC124900266, AC021733.2, ENSG00000245330, SNTB1, HAS2-AS1, LINC02855, ENSG00000255364, SACK1A-AS1, MIR548AA1, MIR548D1, AC090753.1, AC090198.1,
MRS2P1, LINC00964, ENSG00000255313, AC100858.4, RN7SL329P, LINC02964, LINC00861, AC084116.2, PRNCR1, CASC8, PVT1, MIR1204, ENSG00000278324, RNU4-25P, ENSG00000278275, ENSG00000254275, LOC124900269, KCNQ3, TMEM71, AF230666.1, RPL21P78, ENSG00000289906, MTND2P7, AC105180.2, ENSG00000279518,
MIR30B, ENSG00000289405, ENSG00000253266, DENND3-AS1, SLC45A4, ENSG00000289263, ENSG00000253605, AC234917.1, AL161725.2, RNU6-1327P, KANK1, AL353614.1, PLPP6, CDC37L1-DT, RCL1, MTATP6P11, MTCO2P11, RLN1, ENSG00000223621, IL33, ENSG00000233367, ENSG00000237158, ENSG00000231381, ENSG00000288556, AL137017.1,
TTC39B, RNU6-319P, BNC2-AS1, AL442638.1, PSMC3P1, RPS6P10, AL158206.1, RNU4-26P, FOCAD-AS1, IFNW1, IFNA10, IFNA14, IFNA5, IFNA20P, IFNA2, CDKN2B, ENSG00000227607, ENSG00000222693, LINC01241, LINC03106, IFT74, IFT74-AS1, MOB3B, ENSG00000285103, MIR873,
PDK1P1, AL157884.2, TCEA1P4, RNU4ATAC15P, NOL6, TRBV25OR9-2, AL356489.3, RNU4ATAC11P, KIF24, SPATA31G1, VCP, ATP8B5P, CREB3, MIR6853, AL133410.1, ENSG00000233659, OR2S2, RECK, ENSG00000276730, GNE, RNU6-677P, GRHPR, RN7SKP171, FAM240B, ENSG00000229707,
FGF7P3, ENSG00000278647, MYO5BP2, ENSG00000219693, LOC728877, ZNG1E, ENSG00000286945, RPL24P8, ENSG00000289159, CEMIP2, ENSG00000236060, TMC1, AL451127.2, AGAP1P2, RORB, ENSG00000278040, OSTF1, GCNT1, ENSG00000236604, LOC101927450, AL161782.1, RPS20P25, RNU6-1035P, ENSG00000278988, ENSG00000237529,
RNU4-29P, RNU4-15P, LOC124900638, NTRK2, AGTPBP1, AL157882.1, AL353743.2, ENSG00000165121, ENSG00000289214, GOLM1, AL161447.2, C9orf153, ENSG00000223012, CTSL, AL772337.2, SPIN1, LOC124902204, AL353150.1, SHC3, MIR3153, LINC01501, OR7E109P, ROR2, ENSG00000236717, BEND3P2,
ENSG00000290645, ENSG00000236115, OMD, ASPN, AL157827.2, RNU6-714P, ENSG00000289031, PTPDC1, RNU6-669P, AL807757.2, ERCC6L2-AS1, ERCC6L2, LOC158434, CDC14B, CTSV, GAS2L1P2, LOC105376174, ENSG00000271086, DPPA3P10, CAVIN4, MRPL50, ALDOB, ENSG00000286243, ENSG00000229830, AL390962.1,
OR13C5, OR13C2, OR13D1, ENSG00000289227, FSD1L, RALGAPA1P1, TAL2, TMEM38B, ENSG00000228366, RNU6-996P, RNU6-1064P, ENSG00000231293, RNA5SP293, ENSG00000237360, ABITRAM, CTNNAL1, FRRS1L, MTND2P11, MIR3927, PALM2AKAP2, LOC105376219, OR2K2, RNA5SP294, ECPAS, RNU6-1013P,
RNA5SP295, PTBP3, INIP, FAM225B, FAM225A, ENSG00000271214, TNC, LOC101928748, DELEC1, ENSG00000274755, ASTN2-AS1, LOC105376244, CUTALP, NDUFA8, MORN5, OR1J4, OR1B1, ENSG00000232387, GPR21, RN7SL302P, GOLGA1, ENSG00000232630, HSPA5-DT, GAPVD1, ENSG00000288995,
AL360268.2, AL360268.1, COQ4, GLE1, MIGA2, ENSG00000204055, AL158207.2, NCS1, NUP214, PRRT1B, RN7SL328P, MED27, BRD3OS, AL669970.1, GLT6D1, UBAC1, ENSG00000279813, NOTCH1, NALT1, MIR4674, BX255925.4, MIR602, CRLF2, LINC00106, CD99P1,
MIR6089, LINC03112, SHROOM2, MSL3, RN7SKP290, ENSG00000289959, AC079171.1, LINC01203, ENSG00000289449, MOSPD2, ASB11, PIR, GRPR, RBBP7, ENSG00000222736, CHP1P3, LINC01456, PDHA1, MIR23C, AL807740.1, SMPX, SAT1-DT, SUPT20HL2, PCYT1B, RPP40P1,
ENSG00000228933, ENSG00000273704, FAM47B, AL592156.2, H2AL1MP, CYBB, MIR3937, ENSG00000233033, RN7SL144P, ENSG00000283737, RPL19P20, KRT8P14, AL031584.3, UXT, UXT-AS1, ENSG00000188459, ENSG00000290734, S100A11P5, ENSG00000231568, S100A11P9, LOC100421603, SPANXN5, ENSG00000236571, ENSG00000226110, MRPS18CP7,
PFKFB1, ENSG00000278283, VCF2, UBQLN2, ZXDA, SPIN4, ENSG00000233661, LINC01278, ARHGEF9, LOC128031833, ENSG00000233833, AL034397.2, MIR223, LOC124905293, ENSG00000230187, SLC7A3, RPS23P8, OGT, LOC121627959, RNU2-68P, NAP1L2, ENSG00000231549, RN7SL790P, ENSG00000230665, RPS7P14,
TBX22, HDX, ZNF711, RPSAP15, AL121872.1, RPL7P55, RN7SKP194, DIAPH2-AS1, ENSG00000271322, ENSG00000281566, AC234775.3, ENSG00000223546, TCEAL8, ENSG00000279894, CNEP1R1P1, SLC25A53, ENSG00000181819, RNU6-207P, EEF1A1P40, MIR3978, RTL9, ENSG00000234349, TRPC5OS, RN7SL266P, ENSG00000289287,
MIR764, IL13RA2, AGTR2, SLC6A14, ENSG00000270619, SNORA69, AKAP14, CUL4B, MCTS1, H3P46, ENSG00000181511, LOC124905292, LOC107985645, XIAP, AL135784.1, FRMD7, RAP2C, ENSG00000227064, GPC3-AS1, MOSPD1, SMIM10, SMIM10L2B, SAGE1, CT45A11P, CD40LG,
LOC100422685, RPL7P56, RNU6ATAC23P, ENSG00000226388, L29074.1, MAGEA11, XRCC6P2, MAGEA4-AS1, MIR452, PNMA6F, PNMA6E, BRCC3, RAB39B, TMLHE, ENSG00000229163, ENSG00000225653, AC010722.1, DLGAP5P1, ENSG00000232617, TTTY14, TXLNGY, KDM5D, KDM5D-DT, TTTY10, ENSG00000216844,
ENSG00000226504, AC010086.3, ENSG00000226042

Transcription factor: ONECUT2 (one cut homeobox 2)
